NT5DC3 (Homo sapiens): relations recorded in curated interaction databases

NT5DC3 interacts with AP1B1 (BioGRID) [PMID 35831314]; ARHGEF6 (BioGRID) [PMID 33961781]; CLINT1 (BioGRID) [PMID 35831314]; CLPP (BioGRID) [PMID 32628020]; CUL2 (BioGRID) [PMID 35831314]; CUL4A (BioGRID) [PMID 35831314]; DCPS (BioGRID) [PMID 29478914]; DDR1 (BioGRID) [PMID 35831314]; DNAJC5 (BioGRID) [PMID 31536960]; DPYSL2 (BioGRID) [PMID 35831314]; ELAVL1 (BioGRID) [PMID 19322201]; EPRS1 (BioGRID) [PMID 35831314]; EXOSC2 (IntAct/BioGRID) [PMID 26496610]; FKBP10 (BioGRID) [PMID 31536960]; HNRNPH1 (BioGRID) [PMID 26760575]; HSCB (IntAct/BioGRID) [PMID 28380382]; HSPD1 (IntAct/BioGRID) [PMID 29568061]; IAH1 (BioGRID) [PMID 35831314]; IL25 (BioGRID) [PMID 33961781]; ITGB4 (BioGRID) [PMID 35831314]; KIF11 (IntAct/BioGRID) [PMID 26496610]; LARS1 (BioGRID) [PMID 35831314]; MARVELD2 (BioGRID) [PMID 33961781]; MAT2A (BioGRID) [PMID 35831314]; MGST3 (IntAct) [PMID 29568061].
NT5DC3 interacts with MRM1 (BioGRID) [PMID 29568061]; NDUFS7 (BioGRID) [PMID 33961781]; NT5DC2 (IntAct/BioGRID) [PMID 28514442, 33961781]; NUDC (BioGRID) [PMID 35831314]; PDK1 (IntAct/BioGRID) [PMID 29568061]; PRKN (BioGRID) [PMID 35256949]; PXN (BioGRID) [PMID 35831314]; RAD23A (BioGRID) [PMID 35831314]; RBM15 (BioGRID) [PMID 35831314]; RCC1 (BioGRID) [PMID 35831314]; RIPK1 (BioGRID) [PMID 35831314]; RNMT (BioGRID) [PMID 35831314]; RXRA (BioGRID) [PMID 35831314]; S100A2 (BioGRID) [PMID 35831314]; SERBP1 (BioGRID) [PMID 33961781]; SIRT4 (IntAct) [PMID 25525879]; SMAD3 (BioGRID) [PMID 35831314]; TNF (IntAct) [PMID 20195357]; TPD52 (BioGRID) [PMID 35831314]; TRIM67 (BioGRID) [PMID 36215168]; VPS35 (BioGRID) [PMID 31536960]; XPO1 (BioGRID) [PMID 35831314]; YARS2 (BioGRID) [PMID 33961781]; ZNF211 (IntAct/BioGRID) [PMID 28514442, 33961781].